# Postoperative Cognitive Dysfunction

Organism: Homo sapiens
Source: Rat Genome Database disease ontology annotations
Evidence codes: IDA direct assay; IEP expression pattern; ISO sequence orthology

A short-term decline in cognitive function (especially in memory and thinking) that may last from a few days to a few weeks after major surgery.

Genes annotated directly (29):
- APP (amyloid beta precursor protein): IEP PMID:35317728; ISO PMID:35317728 | treatment, ISO PMID:30221701; ISO PMID:33574912
- PIK3CB (phosphatidylinositol-4,5-bisphosphate 3-kinase catalytic subunit beta): treatment, ISO PMID:30221701
- BACE1 (beta-secretase 1): treatment, ISO PMID:30221701; ISO PMID:33574912
- NTRK2 (neurotrophic receptor tyrosine kinase 2): treatment, ISO PMID:29065194; ISO PMID:30232930; ISO PMID:32564283
- AGER (advanced glycosylation end-product specific receptor): ISO PMID:23078219
- MAPK3 (mitogen-activated protein kinase 3): ISO PMID:36688960 | treatment, ISO PMID:37736695
- IL1RN (interleukin 1 receptor antagonist): treatment, IDA PMID:23077050
- CASP3 (caspase 3): treatment, ISO PMID:30221701; ISO PMID:33574912
- HMGB1 (high mobility group box 1): ISO PMID:23078219
- BCL2 (BCL2 apoptosis regulator): treatment, ISO PMID:33574912
- NR3C1 (nuclear receptor subfamily 3 group C member 1): ISO PMID:36637480 | treatment, ISO PMID:28086911
- BDNF (brain derived neurotrophic factor): treatment, IEP PMID:29599834; ISO PMID:29065194; ISO PMID:29571823; 4 more
- IL1B (interleukin 1 beta): ISO PMID:22959208; ISO PMID:23078219; ISO PMID:33390808 | treatment, ISO PMID:29571823; ISO PMID:30221701
- IGF1 (insulin like growth factor 1): IEP PMID:35317728; ISO PMID:35317728 | treatment, ISO PMID:33574912
- TNF (tumor necrosis factor): ISO PMID:23078219; ISO PMID:33390808 | treatment, ISO PMID:29571823
- IGFBP7 (insulin like growth factor binding protein 7): IEP PMID:25543030
- NR3C2 (nuclear receptor subfamily 3 group C member 2): ISO PMID:33390808
- IREB2 (iron responsive element binding protein 2): ISO PMID:23229539
- AGTR1 (angiotensin II receptor type 1): ISO PMID:24814703
- TLR4 (toll like receptor 4): treatment, ISO PMID:28684969; ISO PMID:32300366
- BAX (BCL2 associated X, apoptosis regulator): treatment, ISO PMID:33574912
- MIR320A (microRNA 320a): IEP PMID:35317728 | treatment, ISO PMID:35317728
- MAPK1 (mitogen-activated protein kinase 1): ISO PMID:36688960 | treatment, ISO PMID:37736695
- CREB1 (cAMP responsive element binding protein 1): ISO PMID:36688960 | treatment, ISO PMID:29571823; ISO PMID:37736695
- AKT1 (AKT serine/threonine kinase 1): treatment, ISO PMID:30221701
- IL6 (interleukin 6): ISO PMID:33390808 | treatment, ISO PMID:28684969; ISO PMID:30221701
- GDNF (glial cell derived neurotrophic factor): IEP PMID:28918204; ISO PMID:34728231; ISO PMID:36688960 | treatment, ISO PMID:25251457; ISO PMID:29512789; ISO PMID:33324197
- NGF (nerve growth factor): ISO PMID:30481505 | treatment, IDA PMID:30481505; IEP PMID:29599834; ISO PMID:34964700
- TLR2 (toll like receptor 2): treatment, ISO PMID:28684969; ISO PMID:32300366

Identifier: DOID:9006358
Synonyms: Agitated Emergence; Agitations, Emergence; Anesthesia Emergence Delirium; Emergence Agitation; Emergence Delirium; Emergence Excitement
Parent terms: is a subacute delirium; is a Postoperative Complications
